Organism: Homo sapiens
Source: Enrichr library ChEA 2022
Set type: target genes near binding peaks of a transcription factor in ChIP experiments
Resource: https://maayanlab.cloud/chea3/

Genes (109):
ABCA13, ADPRHL1, AGBL5, AHCYL1, ANAPC15, ANXA11, ANXA2R, AREL1, ARHGAP32, ATE1, ATP2A2, BCAR3, C1RL, CHCHD5, CHD8, DENND2B, DNASE1L3, DUSP6, DYNLRB1, EGFR, EIF3E, EIF5A2, EPB41L1, FAM53C, FBXO27,
FGFR2, FMN1, GBP6, GLI2, GM2A, GMPR2, GNAL, GOLGB1, GPX2, GTF2IRD1, H4C1, H4C2, H4C8, HSPA4L, IKBKG, INAVA, ING4, ISY1, ITPRIP, JMJD1C, JMJD7, KCNMA1, KIAA1217, KNTC1, KRT13,
KRT14, KRT15, KRT5, KRT6A, KRT75, KSR1, LAMA3, LGR6, MATR3, MBNL1, MRPL1, MRPL30, MRPS14, MTBP, MYLK, NAA40, NAV2, NF2, NFIX, NME7, OGN, PALMD, PCSK5, PLXNA4, PPP1R11,
PPRC1, PRKCSH, PTPA, RBM4, RDH11, RETSAT, RHCG, RIMKLB, SDR39U1, SKA2, SLC1A3, SNRPE, SULF1, TJP2, TM4SF4, TMC1, TMCC1, TMCC2, TMPRSS13, TNC, TOGARAM2, TRMT1, TSPAN31, TUFT1, TYW2,
UQCC1, UTP25, VSNL1, WRAP53, ZBTB6, ZMYND8, ZNF384, ZNF572, ZP3

Gene set: PITX1 30713093 ChIP-Seq Epithelial Human Tongue SCC
Study: PMID:30713093
